# negative regulation of T-helper 1 cell differentiation

Organism: Macaca mulatta
Source: Gene Ontology annotations
Aspect: biological process
Evidence codes: IEA electronic annotation

Any process that stops, prevents, or reduces the frequency, rate or extent of T-helper 1 cell differentiation.

Genes annotated directly (1):
- ASCL2 (achaete-scute family bHLH transcription factor 2): involved in, IEA

Identifier: GO:0045626
Synonyms: down regulation of T-helper 1 cell differentiation; down-regulation of T-helper 1 cell differentiation; downregulation of T-helper 1 cell differentiation
Parent terms: is a negative regulation of immune effector process; is a negative regulation of T-helper 1 type immune response; is a negative regulation of T-helper cell differentiation; is a regulation of T-helper 1 cell differentiation
Regulates: negatively regulates T-helper 1 cell differentiation
